# abnormal response to radiation

Organism: Mus musculus (genes given as human orthologs)
Source: Harmonizome dataset MPO Gene-Phenotype Associations
Set type: phenotype
Association: gene-phenotype associations from phenotyping studies of knockout mice
Measurement: association by various assays depending on phenotype

any anomaly in the physiological changes induced by ionizing radiation such as UV light, X-rays, or gamma rays (Mammalian Phenotype Ontology, MP_0012734)

Genes (43):
- ATM (ATM serine/threonine kinase)
- BID (BH3 interacting domain death agonist)
- BRCA1 (BRCA1 DNA repair associated)
- BRCA2 (BRCA2 DNA repair associated)
- CCNG1 (cyclin G1)
- CDKN1A (cyclin dependent kinase inhibitor 1A)
- CHEK2 (checkpoint kinase 2)
- COPS6 (COP9 signalosome subunit 6)
- ERC1 (ELKS/RAB6-interacting/CAST family member 1)
- EWSR1 (EWS RNA binding protein 1)
- FUS (FUS DNA/RNA binding protein)
- GPX4 (glutathione peroxidase 4)
- H2AX (H2A.X variant histone)
- HMGN1 (high mobility group nucleosome binding domain 1)
- ING1 (inhibitor of growth family member 1)
- IP6K2 (inositol hexakisphosphate kinase 2)
- JAM2 (junctional adhesion molecule 2)
- KCNJ8 (potassium inwardly rectifying channel subfamily J member 8)
- KITLG (KIT ligand)
- KMT2E (lysine methyltransferase 2E (inactive))
- MCPH1 (microcephalin 1)
- MDC1 (mediator of DNA damage checkpoint 1)
- MDM2 (MDM2 proto-oncogene)
- MDM4 (MDM4 regulator of p53)
- MRE11 (MRE11 double strand break repair nuclease)
- MUS81 (MUS81 structure-specific endonuclease subunit)
- NBN (nibrin)
- NOS2 (nitric oxide synthase 2)
- PARG (poly(ADP-ribose) glycohydrolase)
- PARP1 (poly(ADP-ribose) polymerase 1)
- PARP2 (poly(ADP-ribose) polymerase 2)
- PER2 (period circadian regulator 2)
- PMAIP1 (phorbol-12-myristate-13-acetate-induced protein 1)
- PRKDC (protein kinase, DNA-activated, catalytic subunit)
- PTCH1 (patched 1)
- RASSF1 (Ras association domain family member 1)
- RNF8 (ring finger protein 8)
- RPL27A (ribosomal protein L27a)
- SNAI2 (snail family transcriptional repressor 2)
- TP53 (tumor protein p53)
- TP53BP1 (tumor protein p53 binding protein 1)
- UIMC1 (ubiquitin interaction motif containing 1)
- USP1 (ubiquitin specific peptidase 1)

Link: http://www.informatics.jax.org/searches/Phat.cgi?id=MP:0012734
